Organism: Macaca mulatta
Source: Gene Ontology annotations
Aspect: cellular component
Further genes annotated only to more specific terms: 596
Evidence codes: IBA biological aspect of ancestor; IEA electronic annotation

Genes annotated directly (1):
- NAGLU (N-acetyl-alpha-glucosaminidase): is active in, IBA; IEA

Genes annotated directly: located in, IEA (11):
MFSD8, VMA22, F7E5P0, CD74, ATP6V1A, VPS41, CLN3, RB1CC1, SLC11A2, ABCC13, MST1R

Genes annotated directly: is active in, IBA (12):
- CTSW (cathepsin W)
- TINAG (tubulointerstitial nephritis antigen)
- CTSV (cathepsin V)
- CTSZ (cathepsin Z)
- CTSO (cathepsin O)
- CTSK (cathepsin K)
- CTSS (cathepsin S)
- GGH (gamma-glutamyl hydrolase)
- A0A1D5R1S8
- CTSH (cathepsin H)
- CTSF (cathepsin F)
- CTSL (cathepsin L)

GO term: vacuole
A closed structure, found only in eukaryotic cells, that is completely surrounded by unit membrane and contains liquid material. Cells contain one or several vacuoles, that may have different functions from each other. Vacuoles have a diverse array of functions. They can act as a storage organelle for nutrients or waste products, as a degradative compartment, as a cost-effective way of increasing cell size, and as a homeostatic regulator controlling both turgor pressure and pH of the cytosol.
Identifier: GO:0005773
Parent terms: is a intracellular membrane-bounded organelle; part of cytoplasm
Child terms with annotated genes: storage vacuole (2); lytic vacuole (516); vacuolar membrane (350); vacuolar lumen (42); autophagosome (107); acrosomal matrix (2)
